Organism: Sus scrofa
Source: Gene Ontology annotations
Aspect: molecular function
Evidence codes: IBA biological aspect of ancestor; IEA electronic annotation; ISS sequence or structural similarity

Genes annotated directly (2):
- SLC25A19 (solute carrier family 25 member 19): enables, IBA; IEA
- SLC44A4 (solute carrier family 44 member 4): enables, ISS; IBA

GO term: thiamine pyrophosphate transmembrane transporter activity
Enables the transfer of thiamine pyrophosphate a substance from one side of a membrane to the other.
Identifier: GO:0090422
Synonyms: thiamine diphosphate transporter activity
Parent terms: is a thiamine transmembrane transporter activity; is a organophosphate ester transmembrane transporter activity; is a quaternary ammonium group transmembrane transporter activity
